# REST myocyte mm9

Organism: Mus musculus
Source: Enrichr library ENCODE TF ChIP-seq 2015
Set type: target genes near binding peaks of a transcription factor in ChIP experiments
Resource: http://genome.ucsc.edu/ENCODE/downloads.html

Genes (2000):
Tmem106b, Prpf19, Fra10ac1, Omg, Nck1, Ptpn11, Ccdc57, Arl5a, Peg3, Rpl41, Cep78, Prm1, Rprd2, Gm5129, Mrps24, Aldh6a1, Gas5, Zwint, H3c8, Bhlhe41, Mir707, Med17, Lhfpl5, Kpnb1, Cdk5rap1,
Chsy1, Zim1, Iscu, Rhbdd1, Cep15, Coasy, Tax1bp1, Eif3k, Zfp335, Brpf1, Tmpo, Ptpn23, Prxl2b, Clptm1l, Aasdh, Thnsl1, Pepd, Rell2, Rbm5, Eif4g1, Alg5, Psmd12, Hps5, Gnpnat1, Cmtr2,
Hmox2, Fkbp1a, Zfp511, Polr2e, Bcl7a, Tmem119, 5031425E22Rik, Vps37a, Galk1, Pfdn2, Lta4h, Hes1, Kmt5b, Tbrg4, Zfp36, Zbtb48, Oaz1-ps, Marchf7, 4921531C22Rik, Gar1, Supt16, Pxn, Card19, Rab37, Tsc1,
Slc30a5, Micu2, Zcrb1, Rabif, Stim2, Camk1, Hus1, Parpbp, Irak2, Ythdf3, 1810055G02Rik, Gpr107, Ube2d1, Map2k2, Mettl5, Ckb, Rabl3, Mtif2, Ubr5, Smad4, Rps6, Layn, Hnrnpl, Efnb1, Uck1,
Smc3, Arl6ip5, Pla2g3, Fhip1b, Ints5, Zfc3h1, Bpnt2, Nit1, Ap4e1, Osbpl2, Ppp1cb, Tcta, Hook3, Septin7, Snhg6, Mrpl44, Mdh2, Vwa8, Hsp90ab1, Zmynd19, Ddx24, Pag1, Nat10, Nars1, Slc31a2,
Ncdn, Tbc1d9b, Irx3, Ccdc90b, Snhg12, Snx18, Rab10os, 2310034G01Rik, Acbd3, Garem1, Rps27rt, Klf13, Drg2, Jcad, Fggy, Hdac11, Faf1, Prps2, Fbxo42, Rrp15, Mcm6, Chaf1a, Rnu11, Ralgapb, Arf4,
Ska3, Pdcd11, Mybl2, Orc1, Egfr, Gadd45b, Syt4, Fbxo34, Vta1, Wdr81, Zdhhc20, Rab5if, Pgm2, Exoc2, Mettl23, Safb2, Ssbp1, Sde2, Cdc20, Zcchc4, Lactb2, Ppt1, Rps10, Gadd45a, Zkscan1,
Pin1, H2-DMa, Prkcsh, Clk2, Klhdc4, Foxn4, Trappc2l, Prelid1, Gm5643, Cfdp1, Rfxap, Gigyf2, Ptpn13, Pmepa1, Luc7l2, 1500011B03Rik, Tsr1, Arpc2, Zbtb49, Wdtc1, Vgf, Mpnd, Prrc2b, Wdr1, Ints14,
Tstd3, Zfp397, Mob4, Abhd2, Stk4, Fam163b, Mfsd12, Trit1, Sf3b3, Cfap96, AA465934, Uhmk1, Brms1, Prr14l, Mga, Bsg, Orc3, Exosc2, Chac1, Nxn, Agk, Lsm2, Mrpl17, Engase, Phtf2,
Esyt2, Idh1, Glg1, Cebpz, Thada, Nup188, Afg3l2, Fzd7, Katna1, Nars2, Nt5c, Cul4a, Wdr70, Mapk14, Mrs2, Ssbp2, Vcpip1, Nit2, Tcf3, Fkbp3, Xrn2, Stam2, Gm10052, Tmem130, Trim32,
Atox1, Usp39, Cpne8, Ajuba, Bdp1, Ripor1, Map1lc3b, Faf2, Srek1ip1, Dph6, Psmb3, Cenpt, Arhgap10, Ulk2, Spring1, H2az1, Rbm25, Zfp169, Slc6a15, 4930502E09Rik, Rhob, Snrpe, Coq2, Sf1, Chd4,
Trim59, Atp1b3, Rpl14, Amdhd2, Get1, Hspa9, Lipt2, Cpz, Mxd1, Trp53cor1, Ptms, Ubqln1, Polr3d, St3gal1, Xpc, Sarm1, Ndufb8, Cd320, Cyb5r4, Chka, Cenpo, Dync2li1, Brd1, Rc3h1, Cdc42ep4,
Surf2, Ddit3, Eif5b, Zfand3, Kat6a, Phf21b, Mt1, Thoc5, Bahcc1, Nup37, Aprt, Ciapin1, Nck2, Rab3c, Fam234b, Zfp746, Odf2l, Psmb1, Psmb2, Zfp36l2, Pelp1, Stmp1, Jrk, Tom1l2, Det1,
Zfp770, Dync1li2, Pus7, Arid4b, Niban3, Lmna, Zcchc17, Hs6st1, Rgs19, Psat1, Psmd6, Ankle2, Cdk5r1, Las1l, Casc3, Hsf1, Srpk1, Gpatch8, Rbak, Atp5mf, Mllt11, Atg4b, Ubap1, Zfp958, Tigar,
Jmy, Ucn, Yju2b, Cyc1, B2m, Rexo2, Sec24d, Lrrk2, Med4, Tpt1, Tnfrsf22, Gemin4, F730043M19Rik, Stard5, Clk4, Creg1, Bcl7b, Wars2, Dnajc30, 4930539J05Rik, Polr1has, Chpf, Rmdn1, Cct5, Ppp1r13b,
Kdm5b, Mrpl49, Notch2, Mettl21a, Taf8, Stxbp5l, Cox10, 5730455P16Rik, Mxra7, C030016D13Rik, Polr3k, Col5a1, Paip2b, Ap4s1, C1qbp, Nop14, Polr2a, Ecd, Sgpp2, 5430405H02Rik, Tsen54, Ptges3, Ptdss2, Npr3, Hnrnpa0,
Slc5a3, Usp15, Elovl2, Vps25, P4hb, Atp6v1b2, D16Ertd472e, Cpsf7, 4930425O10Rik, Amacr, Arih1, Brd7, Ppie, Serac1, Mrm3, Rpl9, Atp1a1, Letmd1, Sys1, Arpc1a, Hibadh, Fbxo11, Tmem131, Ccdc43, Gnl2,
Rundc3a, Ankhd1, Mki67, Slc30a9, Strap, Tmem167b, Cnn3, Vopp1, Efhd2, C1d, Atp5f1c, Nipsnap2, Fam162a, Adora2b, Ddhd2, Itsn1, Mrpl3, Pak2, 1700001G11Rik, Pgp, Tmem208, Mlycd, Caprin2, Plscr3, Ppif,
Top2a, Abhd16a, Adck1, Rflnb, Eid2, Specc1, Rplp1, Bsdc1, Socs5, Psmd2, Smpd3, Tars3, Ppp1r8, Lrig3, Dlx3, Ppp2r5e, H3f3b, Uqcrc1, Usp8, Acp2, Vegfa, Sned1, Ca3, Tcam1, Rps9,
Haus2, Tmem38a, Dnajb9, Lbh, Ehd1, Rpl36al, Zfp641, Rnf217, Ythdc1, Tmem97, Skp2, Fstl5, Adpgk, Gabpb1, Flvcr1, Ier5l, Map2k7, Sbno2, Hsbp1, Scyl2, Snrpc, Rnf34, Mrpl12, Sec16b, Septin2,
Scg3, Rcn1, Nsfl1c, Gnb2, Mief1, Ddx56, Gatm, Mcts2, Copg1, Cutc, Trim28, Trp53rkb, Cadm1, Snhg4, Fpgs, Samm50, Piezo1, Naa16, Erbb2, Mrps6, Nsf, Ddx39b, Rpap1, Mlec, Lfng,
Cirbp, Mtmr9, Susd6, Washc4, Pabpc1, Max, Prorsd1, Adprh, Dhx30, Ranbp6, Zfp329, Lamtor1, Ddx27, Mplkip, Rpl32, Focad, Ciao3, Arhgdia, Slc9a1, Wdr18, Rack1, Gsn, Tcim, Fignl1, Cnot11,
Ube2b, Pik3r2, Akap13, Zfp182, Gls, Ndel1, Manf, Trim24, Clasrp, Pphln1, 5031439G07Rik, Lin37, Appl2, Exosc9, Tbc1d24, 2410002F23Rik, Fau, Taok1, Fads2, Ulk4, Rpe, Hgs, Arhgef17, Tmem126b, Bax,
Alg11, Kmt2a, Stmn1, Tpcn1, Glipr2, Rab3ip, Cers2, Osgep, Nabp2, Nfyb, Mapk8ip3, Dolk, Kif1b, Mir320, Zfp961, Fgf12, Zfp322a, Nemf, Fam149b, Mcmbp, Ndufa8, Srsf4, B930059L03Rik, Nrf1, Rpl18,
Srrm1, Phaf1, Tmem132a, Bbs5, Mtcl1, Snrpg, Mir207, Aasdhppt, E2f8, Glrx3, Nelfb, Unc45a, Vps16, Hycc1, Dtx3, Pspc1, Cops5, Foxn2, Spc24, Fbxo48, Rnf187, Bzw2, Defb25, Supt5, Coq4,
Adarb1, Stk17b, Zc3h7a, Dffb, Nipa2, Tph2, Nudcd1, Zfp768, A430033K04Rik, Twnk, Dph7, Cnot8, Rbm18, Rab3gap2, Eno2, Klhl7, Dpp7, Gpn3, Mrpl39, Pcdh19, Lsm14a, Ube2g2, Tmed4, Snhg10, Runx2,
Pitx2, Ppp2r1a, Rgs16, Birc5, Rapgef6, Chlsn, Fads1, Tuba1a, Gss, Atp6v0c, Tomm7, Dedd, Xrn1, Ndufb5, Gfpt1, Lcorl, Alkbh7, Trmt10c, Prpf39, Usp46, Znrf3, Esco1, Dhrs7, Sdhaf4, Hspa5,
Cfap61, Triap1, Ptgr3, Id2, Rmnd5a, Rnf41, Dcaf1, Gata2, Naa30, Slc5a6, Saal1, Rps19, Syt14, Polr2h, Arl14ep, Osbpl8, Tpp2, Cdc42ep1, Smg5, Fhl3, Khsrp, Tollip, Mrps18a, Utp15, Hmgxb4,
Pisd, Pcyox1, Hyls1, Pvt1, Nsun3, Zfp12, Uggt2, Fam91a1, Cth, Zbtb45, Pdia3, Map3k4, Spry4, Mrps17, Lypla1, Eif4ebp1, Actl6b, Dynll1, Ggcx, Nr1d2, Snx13, Snhg3, Srsf2, Polr2d, Jpt1,
Smarcad1, Rbm39, Gtf3c6, Rps28, Akirin1, Snrnp27, Trappc3, Leo1, H1f4, Usp18, Tmem219, Rpl7l1, Slbp, 2900076A07Rik, Capns1, Slc7a6os, Rad23a, Eif4e2, Ndfip1, Lrp11, Khdc4, Lox, Igfbp2, Aif1l, Sh3bgrl3,
Tarbp1, Gm15772, Odad4, Mrps5, Wdr74, Uba52, Clic1, Dipk2a, Wdr91, Mrps18b, Mir758, Gm17769, Zfp830, Tamm41, Pdia6, Zfp28, Cdc42, Lysmd3, Uap1l1, Zfp568, Prmt2ip, Tsg101, Spart, Trim36, Glyr1,
Smc2, Ttc19, Snip1, Anp32e, Ptcd3, Thap11, Map2k5, H4c14, Zfp574, Ranbp1, Mlst8, Arhgap11a, Mrps10, Cnbp, Cops8, Eif2a, Ddx21, Smcr8, Hnrnpa1, Fam219b, Ezh2, Mob1b, 2310001K24Rik, Hnrnpm, Rpl13a,
Brca2, Retreg2, Fam117b, Sfr1, Tbc1d20, Mindy3, Entr1, Taok3, Aacs, Zswim8, Pdlim5, Herpud2, Tex30, Ddi2, Cdh15, Ddx10, Taf11, Nemp1, Siah2, Seh1l, Trmt44, Mir503hg, Pik3c2a, Unc5b, Sigmar1,
Errfi1, Usp9x, Zfp146, Hp1bp3, Ndufa9, Scrt1, Snrnp48, Smim5, 1810024B03Rik, Pex5l, 4930471M09Rik, Dgat2, Derl2, Ckmt1, Psma1, Os9, Aqp11, Noa1, Hmgxb3, Dner, Cmtm6, Ap2a2, Hax1, Fkbp5, Oxa1l,
Stard6, BC017158, Matcap1, Uevld, Arfrp1, Llph, Ncoa7, Sertad1, Dot1l, 1110038B12Rik, Megf10, Ndufab1, Trdmt1, Ube2j2, Map3k14, Gnl3, Rpl5, Idh3a, Dnm3os, Nt5dc1, Herc2, Myo19, Lsm10, Dnajc5, Calcrl,
Lyrm2, AA543186, Uchl5, Neat1, Mccc2, Tk2, Napa, Ndufb10, Pttg1ip, Prmt7, Sdhaf2, Asah1, Ndufaf4, Zswim7, Zfp869, Mrps2, Pcgf6, Bcdin3d, Wipi2, Gabpb2, Nol9, Sema6a, Mettl16, Endog, Col4a2,
Timm50, Atp7a, Htra2, S100a13, Adcy7, Ywhag, Prkra, Sdf2, Sin3b, Gadd45gip1, Jak1, Eps15l1, Zfp235, Rint1, Usp53, Slc38a12, Maml3, Fus, Sfxn4, Mrpl1, Ndufa12, Yeats4, Cox18, Mtbp, Glo1,
Sephs2, Tpm2, Zdhhc6, Ddx55, Rpl38, Eif3a, Abraxas1, Ssbp3, 4933427E11Rik, Pold2, Mif, Kif20a, Nol10, Ulk1, Zc3h8, Usp21, Usp28, Prpf40a, Zfp276, Xpo6, Mrps14, Osbpl6, Ngly1, Snd1, Cacnb3,
Sos1, Tmem258, Shisa5, Atxn10, Eid1, Brwd1, Secisbp2, Mrpl15, Cct8, Mapk1, Ttc3, Chmp6, Erlin2, Edrf1, Tnrc18, Fbxo28, Atp5mc2, Ppp3r1, Rnf126, Fkbp7, Eif2b5, Polr2b, Napb, Ap1g1, Mtg2,
Coxfa4l3, Sun1, Gatc, Pskh1, Metap1, Ccdc66, Nop2, Smg1, Prelid3b, Des, Prrc2a, Ube2c, Tpm1, Mapk1ip1, Lman1, Ube2d-ps, Ldlrad3, Taf15, Tnfaip2, Scaf11, Cdk7, Ano8, Arfgef2, Dnm3, Rbm12b2,
Ptpa, Immt, Vti1a, Nsmce4a, Tra2a, Usp22, Aifm1, Appbp2os, Trub2, Dennd6a, Nup62, Ttc7, Eci1, Dhx9, Rplp2, Acer3, Mirlet7i, Vapb, Zdhhc3, Chchd7, Rbm7, Ube2f, Gadd45g, Cbarp, Rars2,
Spdyaos, Isy1, Csrnp2, Anapc2, Rnf20, Ylpm1, AW209491, Cdc42ep3, Psmd11, Slc16a10, Tesk1, Mpg, Cdpf1, Ints11, Mpv17l2, Kpna1, Stn1, Marchf8, Znrd2, Fam168a, Klf10, 4930488L21Rik, Gpt2, Emc6, Utp20,
Nufip2, Tasp1, Gxylt1, Rfk, Zfp292, Psd, Plekha3, Nop58, Crls1, Tpd52l2, Mir3091, Sec11a, Skil, Fdx2, Cep20, Tubb3, Itpripl2, Wdr27, Pten, Hs3st3a1, Tbx1, Litaf, Ndufv2, Mir212, Kcnk3, Blm, Vps50,
Kcnk12, Atxn7l3b, Nelfa, 1810014B01Rik, Nmt1, Arhgap42, Trappc6b, Prickle1, Trap1, Alg3, Zwilch, Rab22a, Ccnl1, Senp5, Mtfmt, Wbp1l, Tmem214, E2f4, Exosc7, Ap3b2, Eif2b1, Mrpl30, Dpy19l2, Gm12669, Sema7a,
Rps27, Gdpgp1, Cfl1, Rnf19a, Mcoln1, Wdr12, Bgn, Ubb, Ntn1, D8Ertd738e, Fbxw17, Purb, Cnnm4, Ttc9c, Ccdc15, Rph3a, Chchd6, Eml4, Ccnb2, Mims1, Ppwd1, Tmem129, Rxylt1, Ptrhd1, Nup54,
Ring1, Azin2, Sesn2, Tinf2, Cog6, Mtln, Btaf1, Grb2, Cyp20a1, Aldh1l2, Mphosph10, Kdm5c, Lmtk2, Inpp5b, Mks1, Odc1, Supt6, Eif2b4, Wrnip1, Phospho2, Commd3, Cnih4, Abl2, Bicd2, Atad3a,
Mcu, Klhl22, Sh3bp2, Ldlr, Ripk2, Celf6, Ell2, Cct4, Xpa, Ccdc47, Hspa12a, Pim1, Gemin5, Actr3b, Crip1, Mmadhc, Pkp2, Gcfc2, Taok2, Atosa, Tmx4, Lats1, Tlcd1, Ube3a, Tmem167,
Usp5, Ttc17, Agtrap, Ap3b1, 1810044D09Rik, Glul, Bms1, Rps6ka2, Zfp280d, Nup155, Tlnrd1, Scap, Cdk10, Zdhhc5, Txnl1, Srfbp1, Tbp, Ube3c, Mapk6, Crat, Tgs1, Klf5, Khdrbs3, Arl5b, Flna,
Copz1, Vgll4, Blcap, Tubb6, B4galt3, Cib1, Mrpl58, Ssna1, Tmem14c, Sco1, Tmf1, Tns3, 2510009E07Rik, Vamp2, Krt10, 6430548M08Rik, Cnbd2, Gm19710, Cenpf, Calb1, Amotl2, Ctbp1, Sc5d, C030006K11Rik, Vcl,
Mfap3, Ahcyl1, Rgs17, Mkrn2, Svop, Cyb5r3, Fam3a, Sdc4, Zfp106, Cep85, Inava, Msrb3, Rrbp1, Stk24, Emc1, Arl6ip4, Ankmy2, Rpusd3, Spcs2, Kdm1a, Yipf3, Psmd3, Fam20c, Coq9, Bpnt1,
Rrn3, Snu13, Ganab, Ccdc134, Cat, Zfp113, Tcf25, Ggps1, Ddx3x, Pfdn5, Rps15a, Irf1, Itm2c, Tpst2, Zfyve21, Chrna1, Septin11, Kdelr3, Slc72a1, Tmem168, Slc39a13, Emg1, Cep83os, Sirt1, Exosc6,
Orc5, Alg10, Gosr1, Mtnap1, Degs1, Atp6ap2, Opa1, Klhl20, Pcna, Spryd4, Dera, Stau1, Acat2, Tiprl, Rabggta, Zzef1, Nup214, Zdhhc17, Sp3os, Zfp219, Pex10, Lrrc41, Carhsp1, Gtf3c3, Rps20,
Rufy1, Rem1, D2hgdh, Map3k2, Plaat3, Zfp62, Mrps27, Rhot1, Iqsec3, Fbrsl1, Trmt11, Dusp11, Cspg4, Klf6, 2310057M21Rik, Acsl1, Gclc, Fxn, Rpl11, Stard7, Tmem260, Tnfaip8l1, Gstp1, Ik, Abcc1,
Nudt4, Tor1b, Snapin, Akt2, Snx17, Tnfrsf12a, Afg3l1, Rce1, Sh2b3, Fbxo21, Abi1, Basp1, Actr1a, Ddx47, Pnma8b, Srp72, Six1, Dand5, Nmt2, Cox4i1, Akain1, Smim13, Ghr, Ppme1, Ccdc127,
Nsrp1, Tnfrsf1b, Gt(ROSA)26Sor, Pygb, Galnt10, Pigw, Etohd2, Psmg2, Trpm7, Bbof1, Thoc1, Ogdhl, Tmed9, G3bp1, Ndufv3, Chrnd, Lin7c, Gtf2a2, Ywhaq, Actg1, Gnb1, Depdc7, Fbxo30, Hdac3, Rab3gap1,
Qsox2, Taf3, Slc25a4, Psap, Tgoln2, Sdha, Eef1akmt1, Ptar1, Pcca, Lemd2, Mtres1, Erp29, Zc3h18, Ccdc93, Josd1, Sumf1, Clns1a, Por, Fbxo10, Thbs1, Fbxl12os, Dnaja3, Ptcd2, Rps19bp1, Wdfy3,
Naa35, Dpm1, Cxcr4, Dlst, Rad51, Nabp1, Caap1, Ccnc, Rps26, Zfp266, Srxn1, Xrcc4, Gtf3c1, Med21, Pdss2, Pafah1b2, Gatd1, Shld2, Chfr, Rnps1, 4933433G15Rik, Baiap2, Paf1, Epc1, Tomm70a,
Cherp, Tm2d3, Narf, Skic8, Dohh, Tmx1, Zfp512, Ets1, Ahdc1, Maea, Sf3a3, Clhc1, Tmco1, Smim30, Tsn, Mak16, Mettl22, Tnfsf9, Tbc1d7, Ice2, Pyurf, Ust, Arl4d, Arl6, Prkar1a, Ephb3,
Asb3, Tab1, Pcbd2, Slc25a3, Usp24, Mtf2, Uqcr11, Glra3, Rnf10, Srsf6, Map2k3, Sec61a1, Mavs, Neurod4, Ubqln2, Lrrc20, Atp6v0c-ps2, Wdr7, Dhx15, 9130401M01Rik, Itgb1, Poldip2, Vps9d1, Taf5, Ncoa5,
4921524J17Rik, Tcp1, Rab11a, Adh5, Cep63, Capza2, Park7, Mir21a, Hspg2, Mul1, Rad1, Nxf1, Cplx3, Pms1, Phf7, Slc35b1, Rsrp1, Sapcd2, Zdhhc16, Trib1, Vamp3, Pggt1b, Cpox, Ctps1, Wdr33,
Dmac2l, Irx2, Csde1, Zbtb43, Jtb, Mfsd1, Adat1, Ier5, Pmpca, Ints12, Lrch1, Slc38a2, Snhg15, Kpna4, Gtf2b, Srp19, Mbip, Cox19, Phf23, Parm1, 1110019D14Rik, Caprin1, Msmo1, Nsl1, Med28,
Rev3l, Dnm1l, Fam222b, Ssu2, Cbfb, Bambi, Wdr5, Scg2, Setd2, Espl1, Bltp3b, Smarcc1, Dffa, Spen, Snupn, Txnl4a, Mrps28, Ccl25, Cad, Appbp2, Qki, Atrx, Dnajc11, Hsp90b1, Slc29a2,
Hmgcl, Rabl2, Sdf2l1, Tmem209, Rbm27, Sfswap, Gga3, Prdx2, Hsd17b10, Ap1b1, Rdh13, Ddx1, Ube2d3, Ppm1e, Vdac2, Mall, Apex1, Ddx46, Brip1, Zfp318, Gmppa, Vma12, Timm9, Rnf111, Insig1,
Dexi, Snrnp200, Dpp3, Rpl27a, Slc27a4, Ptpra, Cdca7l, C130060C02Rik, Gm4285, Plekhm3, Cnnm3, Arl8b, Grpel2, Api5, Pitpnc1, Mfap1b, Top3b, Fgfr1, Tbl2, Pea15a, Dido1, Tax1bp3, Pclo, Kidins220, Ap1s2,
Pias4, Pex14, Oaf, Mettl9, Bbs12, Rbm22, Letm1, Ldha, Dbil5, Rpusd4, Terf1, Elovl5, Pofut1, Tspyl2, Zfp326, Crbn, Mysm1, Ssc5d, Cbx3, Ciao1, Tiparp, Ppp1r7, Pih1d1, Nrdc, Olfm3,
Zfp523, Uqcrfs1, Snrpd2, Ctbs, Gpr108, Edc4, Taf13, Frmd6, Srsf5, Hcn3, Nudt16l1, Ptpn1, Selenot, Mterf3, Glt8d2, Dguok, Atp2a2, Phykpl, Cenpw, Smarcb1, Ddx5, Eif1a, Etf1, Uvssa, Zswim6,
Ndufa2, Nmnat1, Lrch4, Cggbp1, Ddx23, Sar1b, Atad1, Tppp, Pofut2, Carns1, Psmg3, Dad1, Gm20605, Rpl22, Coro1c, Slc25a46, Actn1, Syn1, Plgrkt, Exosc10, Cdc14a, Atp23, Cisd1, Sod1, Mib1,
Tob1, Gm5617, Myl6, Psmd4, Gpi1, Dbn1, Lmnb1, Mxi1, Slc16a1, Acbd4, Prep, Dnaja2, Etnk1, Map1s, Sipa1, Ndufs7, Cep95, Gnai3, Lratd1, Apc, Cct6b, Hs2st1, Mnd1, Dync2i2, Pex13,
Lrrc59, 2810013P06Rik, Lonp1, Snapc3, Cox15, Kcnq1ot1, Mfn1, Bag1, Morf4l1, H2ac13, Sun2, Pitrm1, Gpatch3, Sqstm1, Nudt3, Ndufa10, Ep300, Oaz1, Stoml1, Disp2, Gm2518, Entrep3, Scarb2, Zc2hc1a, Tspan14,
Pigq, Ptcd1, Stt3a, Dmap1, Ubald1, Ankrd46, Psip1, Nop56, Brd2, Selenow, Snai1, Paip2, Smad7, Entpd5, Ppp4r3a, Nudt9, Nob1, Mipep, Ttc4, Nol3, Npas1, Fbxw8, H1f2, Zbtb11, Arid5a,
Tbc1d32, Meis1, Ppid, Lyplal1, Dzip1l, Cnksr3, Rnf227, Ist1, Col4a1, Hapstr1, Snord104, Calu, Cox7a2, Atp11c, Cep350, Dnajb6, 4930429F24Rik, Cox8a, Eif4g2, Bach1, Cd81, Zfp9, Ssr3, Kank2, Iqcc,
Olfml2b, Crnkl1, Ptprv, 4833418N02Rik, Fam114a2, Brpf3, Zfp661, Itm2b, Chmp2a, Col18a1, Tbc1d5, Usp27x, D030056L22Rik, Rnf135, Cdk11b, Fitm2, Cdk4, Selenos, Mix23, Wdr45b, Jam3, Scg5, H3f3a, Swi5, Ppa1,
Sdc2, Amer3, Emd, Eif4h, Cand1, Gm14379, Htatsf1, Ell, Ppil3, Atp6v0a1, Sec61b, Tubb5, Ppih, Timm22, Bloc1s6, Mmab, Vamp1, Dcun1d2, Gnb1l, Plin2, Hnrnph1, LOC100503496, Podnl1, Ewsr1, 1110059E24Rik,
Rptor, Nrip1, Sec61a2, Timm44, Aamdc, Commd2, Sdcbp, Ern1, Bola3, Sumo3, Mrps16, Chuk, Tefm, Med22, Akap1, Cby1, Mettl25, Mir5122, Rpl37a, Chchd1, Naa60, 4833439L19Rik, Ptgs2, Atp5f1b, Tmem179b,
Cdc42se2, Mpdu1, Tbc1d15, Mrpl13, Rpl28, Polr1c, Fxr1, Brix1, Phf20, Zc3h13, Snhg20, Cavin1, Hnrnpab, Grpel1, Rnf14, Etfb, Dubr, Cped1, Xpo1, Arfgap1, Mapk8, Ppp2r2d, Dnajc19, Cops7b, Pcyox1l,
Slx9, Rps24, 4930426L09Rik, Copb1, Ucp2, Zfp207, Brap, Toe1, Etaa1, 2810001G20Rik, Rbsn, Vps33a, Csrp1, Bcl2l13, Hspa8, Pradc1, Snx5, Gfm1, Ppic, Med9, Sik1, Pold3, Arl4c, Ctdspl2, Slc41a2,
Btg1, Hirip3, Zbtb21, Cops6, Pnpt1, Gpr6, Ttll7, Top1mt, Spop, Ammecr1, Ppil4, Psmb5, Rps6ka5, Rnf8, Ola1, Sez6, Hmgb3, Ano6, Pinx1, Pdlim4, Plcd3, A230056P14Rik, Pigl, Trmt112, Trmo,
Eif1ax, Arpc5l, Cpsf6, Lmf1, Ctnnb1, Hnrnpu, Pdik1l, Mrtfb, 2210016L21Rik, Fubp1, Sack1d, Slc23a2, Hdhd5, Pcif1, Coxfa4, Srrm2, Gstcd, Mrpl32, Marchf3, Ndufa6, STXBP3A, Plxna1, Far1, Scand1, Btf3l4,
Nr6a1, Sec13, Ube2t, Tgds, 4930503L19Rik, Eif3b, Fadd, Sptlc1, BC055324, Riox2, Rara, Cbx5, Kansl1, Ankrd9, Trp53, Mob2, Slc1a4, Asns, Eif3c, Fstl1, Stx18, Malat1, Eloa, Mapre3, Rars1,
Vac14, Mitd1, Atg101, Gpam, Dvl2, Lyar, Galnt11, Senp3, Alg8, Tubb2a, Etv5, Phf20l1, Kdm1b, Elavl1, Foxf2, Pdpk1, Itsn2, Sir2l1, Ift20, Kcnb1, Guf1, Casp3
